Pathway: Methionine biosynthesis
Species: Homo sapiens
Database: PANTHER Pathway, Enrichment Map gene sets
Identifier: P02753

Genes (1):
MTR
